Organism: Caenorhabditis elegans
Source: Gene Ontology annotations
Aspect: biological process
Evidence codes: IMP mutant phenotype

Genes annotated directly (1):
- glr-3 (Glutamate receptor ionotropic, kainate glr-3): involved in, IMP (occurs in ASER) PMID:31474366

GO term: detection of temperature stimulus involved in sensory perception of pain
The series of events involved in the perception of pain in which a temperature stimulus is received and converted into a molecular signal.
Identifier: GO:0050965
Synonyms: perception of pain, detection of temperature stimulus; perception of pain, sensory detection of temperature stimulus; perception of pain, sensory transduction of temperature stimulus; sensory detection of temperature stimulus during perception of pain; sensory detection of thermal stimulus during sensory perception of pain; sensory perception of pain, sensory detection of thermal stimulus
Parent terms: is a detection of temperature stimulus involved in sensory perception; part of sensory perception of pain
